Trilostane
Homo sapiens, DSigDB

Evidence: text mining of abstracts

Genes named with it (2):
- POMC (proopiomelanocortin): PMID 23701195, 24118316, 24863172, 19042143, 20919845, 22143625
- PGR (progesterone receptor): PMID 23982753, 20156884, 21295836, 21376132, 24174577
